GO term: transaldolase activity
Species: Saccharomyces cerevisiae S288C
Database: Gene Ontology annotations
Description: Catalysis of the reaction: sedoheptulose 7-phosphate + D-glyceraldehyde 3-phosphate = D-erythrose 4-phosphate + D-fructose 6-phosphate.
Identifier: GO:0004801
Synonyms: sedoheptulose-7-phosphate:D-glyceraldehyde-3-phosphate glyceronetransferase activity
Parent terms: is a transketolase or transaldolase activity
Aspect: molecular function
Evidence codes: EXP inferred from experiment; IBA biological aspect of ancestor; IDA direct assay; IEA electronic annotation; RCA reviewed computational analysis

Genes annotated directly (2):
- NQM1 (sedoheptulose-7-phosphate:D-glyceraldehyde-3-phosphate transaldolase NQM1): enables, IDA PMID:18831051; IEA; IBA
- TAL1 (sedoheptulose-7-phosphate:D-glyceraldehyde-3-phosphate transaldolase TAL1): enables, IDA PMID:2185015; EXP PMID:8109173; IEA; IBA; 2 more
